microRNA set: regulation of mitochondrial outer membrane permeabilization involved in apoptotic signaling pathway (GO:1901028)
Species: Homo sapiens
Database: miEAA, GO Annotations indirect mature

microRNAs (8):
- hsa-miR-124-3p
- hsa-miR-125a-3p
- hsa-miR-3153
- hsa-miR-3184-5p
- hsa-miR-423-5p
- hsa-miR-6733-5p
- hsa-miR-6739-5p
- hsa-miR-6783-5p
